Gene list: Bullous pemphigoid
Species: Homo sapiens
Database: Enrichr library Rare Diseases GeneRIF ARCHS4 Predictions
Set type: genes associated with a disease
Resource: https://www.ncbi.nlm.nih.gov/gene/about-generif

Genes (200):
ACSL1 ADAM8 ADGRE2 ADGRE5 ADORA2A ALOX5 AMPD3 ANXA11 AOAH AP5B1 APOBR AQP9 ARAP1 ARHGAP27 ARHGAP30 ARRB2 BCL3 C3AR1 C5AR1 CASP4 CASP5 CCR1 CCR5 CCRL2 CD274
CD4 CD40 CD53 CD68 CD86 CEBPB CHST15 CLEC4E COTL1 CSF2RB CSK CTSS CTSZ CYBA CYTH1 CYTH4 DHX58 EFHD2 EHBP1L1 EHD1 ELF4 ELL EMILIN2 FCER1G FCGRT
FGR FMNL1 FOSL2 FURIN GBP2 GMIP GNAI2 GPR132 GPR84 GPSM3 GRAMD1A GRN HCAR2 HCK HCLS1 HELZ2 HLA-A HLA-B HLA-E ICAM1 IER3 IFNGR2 IL10RA IL17RA IL4R
IL6R IRAK2 IRF1 IRF5 ITGAX KIAA0040 LAMP1 LAPTM5 LCP1 LCP2 LGALS9 LILRA6 LILRB1 LILRB2 LILRB3 LILRB4 LIMK2 LITAF LRP10 LRRC25 LSP1 LYN MAN2B1 MAPKAPK2 MCL1
METRNL MGAT1 MOB3C MPEG1 MVP MX2 MYD88 MYO1F MYO1G MYO9B N4BP1 NADK NBEAL2 NCF1 NCF1B NCF1C NCF2 NFAM1 NFKB1 NFKB2 NFKBIE NINJ1 NOD2 OAS1 OGFR
OSCAR PARP10 PARP12 PARP14 PFKFB3 PIK3AP1 PIK3R5 PILRA PIM3 PLAUR PLEKHO1 PLEKHO2 PML PPP1R18 PRKCD PSAP PTAFR PTGS2 PTPN1 RAB35 RAPGEF1 RASSF5 RELB RHOG RIN3
RNF19B RPS6KA1 S100A11 SBNO2 SECTM1 SH3BP1 SIGLEC1 SIGLEC9 SIRPA SLAMF7 SLC15A3 SLC2A6 SLC43A2 SMAP2 SOCS3 SPI1 SQOR SRC STAT6 STK40 STX11 STXBP2 TAP1 TCIRG1 TGFB1
THEMIS2 TICAM1 TLN1 TLR2 TLR4 TLR8 TMBIM1 TMEM127 TNFAIP2 TNFRSF14 TNFRSF1A TNFRSF1B TNIP1 TOM1 TRAF1 TRIM25 TYMP TYROBP UNC93B1 VASP VSIR WAS WIPF1 ZC3H12A ZNFX1
